# Sphingosine Kinase Inhibitor (SKI II)

Organism: Homo sapiens
Source: DSigDB
Evidence: kinase inhibitor profiling, MRC panel

Targets (1):
- PIM3 (Pim-3 proto-oncogene, serine/threonine kinase): 12.0% of control activity at 10.00uM
